Organism: Mus musculus
Source: miEAA, GO Annotations indirect mature

microRNAs (1):
- mmu-miR-24-3p

microRNA set: negative regulation of glutamate metabolic process (GO:2000212)
